Drug targets in DrugBank (Homo sapiens), drug, status and target genes

IMC-1C11 (status not stated): KDR, FLT1, FLT4
Lenvatinib (approved): KDR, FGFR3, FGFR2, RET, FLT1, FLT4, KIT, FGFR1, PDGFRA, FGFR4
Lucitanib (status not stated): KDR, FGFR3, FGFR2, PDGFRB, FLT1, FLT4, FGFR1, PDGFRA
Motesanib (status not stated): KDR, KIT
N'-(6-aminopyridin-3-yl)-N-(2-cyclopentylethyl)-4-methyl-benzene-1,3-dicarboxamide (experimental): KDR
N-(4-chlorophenyl)-2-[(pyridin-4-ylmethyl)amino]benzamide (experimental): KDR, FLT1
N-(4-phenoxyphenyl)-2-[(pyridin-4-ylmethyl)amino]nicotinamide (experimental): KDR
N-(CYCLOPROPYLMETHYL)-4-(METHYLOXY)-3-({5-[3-(3-PYRIDINYL)PHENYL]-1,3-OXAZOL-2-YL}AMINO)BENZENESULFONAMIDE (experimental): KDR
N-[5-(ETHYLSULFONYL)-2-METHOXYPHENYL]-5-[3-(2-PYRIDINYL)PHENYL]-1,3-OXAZOL-2-AMINE (experimental): KDR
N-cyclopropyl-6-[(6,7-dimethoxyquinolin-4-yl)oxy]naphthalene-1-carboxamide (experimental): KDR
Neratinib (approved): KDR, ERBB2, EGFR
N~4~-(3-methyl-1H-indazol-6-yl)-N~2~-(3,4,5-trimethoxyphenyl)pyrimidine-2,4-diamine (experimental): KDR
N~4~-methyl-N~4~-(3-methyl-1H-indazol-6-yl)-N~2~-(3,4,5-trimethoxyphenyl)pyrimidine-2,4-diamine (experimental): KDR
OSI-930 (status not stated): KDR, FLT1, KIT
Olinvacimab (status not stated): KDR
Orantinib (status not stated): KDR, PPARG, AURKB, AURKA, FGFR1
PLX-4720 (experimental): KDR, BRAF
Pegdinetanib (status not stated): KDR
Ponatinib (approved): KDR, FGFR2, TEK, LCK, FLT3, FGFR3, RET, KIT, SRC, FGFR1, ABL1, LYN, BCR, PDGFRA, FGFR4
RAF-265 (status not stated): KDR, BRAF
Ramucirumab (approved): KDR
Regorafenib (approved): KDR, FGFR2, TEK, RET, PDGFRB, DDR2, EPHA2, FLT1, FLT4, KIT, BRAF, RAF1, FGFR1, ABL1, PDGFRA, NTRK1, MAPK11, FRK
Ripretinib (approved): KDR, PDGFRB, TEK, KIT, BRAF, PDGFRA
Semaxanib (status not stated): KDR, MPL, RET, PDGFRB, FLT1, KIT, AHR, FGFR1, PDGFRA
Sitravatinib (status not stated): KDR, MET, RET, FLT4
Surufatinib (status not stated): KDR, CSF1R, FLT1, FLT4, FGFR1
TAK-593 (status not stated): KDR, PDGFRB
TG-100801 (status not stated): KDR, FLT1, FLT4, VEGFA, VEGFB, VEGFC, VEGFD, CSK
Telatinib (status not stated): KDR
VEGFR 2 Kinase inhibitor I (status not stated): KDR
Vatalanib (status not stated): KDR, FLT1, FLT4, EGFR
XL820 (status not stated): KDR, PDGFRB, KIT, PDGFRA
Omaveloxolone (approved): KEAP1, NFE2L2
Phosphoramidon (experimental): KEL, MME
(1S)-1-CYCLOPROPYL-2-[(2S)-4-(2,5-DIFLUOROPHENYL)-2-PHENYL-2,5-DIHYDRO-1H-PYRROL-1-YL]-2-OXOETHANAMINE (experimental): KIF11
(2S)-4-(2,5-DIFLUOROPHENYL)-N,N-DIMETHYL-2-PHENYL-2,5-DIHYDRO-1H-PYRROLE-1-CARBOXAMIDE (experimental): KIF11
(2S)-4-(2,5-DIFLUOROPHENYL)-N-METHYL-2-PHENYL-N-PIPERIDIN-4-YL-2,5-DIHYDRO-1H-PYRROLE-1-CARBOXAMIDE (experimental): KIF11
(4R)-4-(3-HYDROXYPHENYL)-N,N,7,8-TETRAMETHYL-3,4-DIHYDROISOQUINOLINE-2(1H)-CARBOXAMIDE (experimental): KIF11
(5R)-N,N-DIETHYL-5-METHYL-2-[(THIOPHEN-2-YLCARBONYL)AMINO]-4,5,6,7-TETRAHYDRO-1-BENZOTHIOPHENE-3-CARBOXAMIDE (experimental): KIF11
(5S)-5-(3-AMINOPROPYL)-3-(2,5-DIFLUOROPHENYL)-N-ETHYL-5-PHENYL-4,5-DIHYDRO-1H-PYRAZOLE-1-CARBOXAMIDE (experimental): KIF11
